# FAD biosynthetic process

Organism: Caenorhabditis elegans
Source: Gene Ontology annotations
Aspect: biological process
Evidence codes: IBA biological aspect of ancestor; IEA electronic annotation

The chemical reactions and pathways resulting in the formation of FAD, the oxidized form of flavin-adenine dinucleotide.

Genes annotated directly (1):
- flad-1 (FAD synthase;Molybdenum cofactor biosynthesis protein-like region): involved in, IEA; IBA

Identifier: GO:0006747
Synonyms: FAD anabolism; FAD biosynthesis; FAD formation; FAD synthesis; oxidized flavin adenine dinucleotide biosynthesis; oxidized flavin adenine dinucleotide biosynthetic process
Parent terms: is a FAD metabolic process; is a flavin adenine dinucleotide biosynthetic process
